# BMF

Organism: Homo sapiens
Source: miEAA, miRTarBase mature

microRNAs (5):
hsa-miR-125b-5p, hsa-miR-197-3p, hsa-miR-221-3p, hsa-miR-222-3p, hsa-miR-34c-5p
